Organism: Schizosaccharomyces pombe
Source: Gene Ontology annotations
Aspect: cellular component
Evidence codes: IBA biological aspect of ancestor

Genes annotated directly (2):
- bip1 (ER heat shock protein BiP): part of, IBA
- lsh1 (protein Lhs1): part of, IBA

GO term: endoplasmic reticulum chaperone complex
A protein complex that is located in the endoplasmic reticulum and is composed of chaperone proteins, including BiP, GRP94; CaBP1, protein disulfide isomerase (PDI), ERdj3, cyclophilin B, ERp72, GRP170, UDP-glucosyltransferase, and SDF2-L1.
Identifier: GO:0034663
Synonyms: ER chaperone complex
Parent terms: is a endoplasmic reticulum protein-containing complex
